GO term: positive regulation of prostaglandin biosynthetic process
Species: Rattus norvegicus
Database: Gene Ontology annotations
Description: Any process that activates or increases the frequency, rate or extent of the chemical reactions and pathways resulting in the formation of prostaglandin.
Identifier: GO:0031394
Synonyms: positive regulation of prostaglandin anabolism; positive regulation of prostaglandin biosynthesis; positive regulation of prostaglandin formation; positive regulation of prostaglandin synthesis; up regulation of prostaglandin biosynthetic process; up-regulation of prostaglandin biosynthetic process
Parent terms: is a regulation of prostaglandin biosynthetic process; is a positive regulation of unsaturated fatty acid biosynthetic process
Regulates: positively regulates prostaglandin biosynthetic process
Aspect: biological process
Evidence codes: IEA electronic annotation; IMP mutant phenotype; ISO sequence orthology; ISS sequence or structural similarity

Genes annotated directly (9):
- Anxa1 (annexin A1): involved in, IMP PMID:8260938
- Avp (arginine vasopressin): involved in, IMP PMID:17254553
- Avpr1a (arginine vasopressin receptor 1A): involved in, IMP PMID:17254553
- Edn1 (endothelin 1): acts upstream of, ISO
- Edn2 (endothelin 2): acts upstream of, ISO
- Mapk9 (mitogen-activated protein kinase 9): involved in, IMP PMID:9786861
- Pla2g3 (phospholipase A2, group III): involved in, IEA; ISO
- Pla2g4a (phospholipase A2 group 4A): involved in, IMP PMID:16203828
- Plaa (phospholipase A2, activating protein): involved in, ISS; IEA; ISO

Genes annotated directly: involved in, ISO (4):
- Cd74 (CD74 molecule)
- Il1b (interleukin 1 beta)
- Pparg (peroxisome proliferator-activated receptor gamma)
- Ptgs2 (prostaglandin-endoperoxide synthase 2)
